regulation of postsynaptic cytosolic calcium ion concentration
Gallus gallus, Gene Ontology annotations

Any process that regulates the concentration of calcium in the postsynaptic cytosol.

Identifier: GO:0099566
Synonyms: regulation of postsynaptic cytosolic calcium levels
Parent terms: is a regulation of cytosolic calcium ion concentration
Aspect: biological process
Evidence codes: IEA electronic annotation

Genes annotated directly (2):
- ITPR1 (inositol 1,4,5-trisphosphate receptor type 1): involved in, IEA
- SYNPO (synaptopodin): involved in, IEA
